immunoglobulin mediated immune response
Sus scrofa, Gene Ontology annotations

An immune response mediated by immunoglobulins, whether cell-bound or in solution.

Identifier: GO:0016064
Synonyms: antibody-mediated immune response
Parent terms: is a B cell mediated immunity
Child terms with annotated genes: immunoglobulin production involved in immunoglobulin-mediated immune response (9); type II hypersensitivity (3); humoral immune response mediated by circulating immunoglobulin (14); type I hypersensitivity (1)
Aspect: biological process
Evidence codes: IBA biological aspect of ancestor; IEA electronic annotation

Genes annotated directly (2):
- CD19 (CD19 molecule): involved in, IEA
- NFKBIZ (NFKB inhibitor zeta): involved in, IEA

Genes annotated directly: involved in, IBA (29):
A0A0A0MY58, A0A286ZIM1, A0A286ZSX6, A0A287AP28, A0A287BAB3, A0A287BRE1, A0A8W4F6L3, A0A8W4F7N5, A0A8W4F807, A0A8W4FA34, A0A8W4FC67, A0A8W4FDG3, A0A8W4FEK6, A0A8W4FEL9, A0A8W4FGI9, A0A8W4FGK7, A0A8W4FHQ3, A0A8W4FI53, A0A8W4FMG3, A0A8W4FMI6, A0A8W4FQ38, CSF2RB, FCER1A, FCRLB, IGLL1,
IL2RB, IL9R, LOC100125542, P01846

Further genes annotated to more specific terms (25):
A0A286ZJL9, A0A286ZJZ7, A0A5G2QXT5, A0A8W4F8U6, A0A8W4FC15, A0A8W4FJA1, BATF, C1QA, C1QC, C1S, C3, C5, CD81, EXOSC3, EXOSC6, FCGR1A, FCGR3A, HSPD1, IGHM, LOC110260307, MSH2, PCYT1A, RNF8, SANBR, ZP3
